ARHGAP22-IT1
Homo sapiens, miEAA, NPInter mature

microRNAs (11):
- hsa-miR-1224-3p
- hsa-miR-92a-1-5p
- hsa-miR-7153-5p
- hsa-miR-25-3p
- hsa-miR-92b-3p
- hsa-miR-146b-5p
- hsa-miR-363-5p
- hsa-miR-491-3p
- hsa-miR-367-3p
- hsa-miR-324-3p
- hsa-miR-146a-3p
